Trachea_CT1_lung neuroendocrine cell
Homo sapiens, Harmonizome dataset HuBMAP ASCT+B Augmented with RNA-seq Coexpression

Set type: cell type
Association: gene-cell type associations from curated genetic association studies
Measurement: association by various assays and literature curation

Genes (10):
- ASCL1 (achaete-scute family bHLH transcription factor 1)
- CALCA (calcitonin related polypeptide alpha)
- CDH1 (cadherin 1)
- CDH18 (cadherin 18)
- CHGA (chromogranin A)
- ELF3 (E74 like ETS transcription factor 3)
- EPCAM (epithelial cell adhesion molecule)
- FXYD3 (FXYD domain containing ion transport regulator 3)
- GRP (gastrin releasing peptide)
- NRXN1 (neurexin 1)
